# chromatin remodeling

Organism: Homo sapiens
Source: miEAA, miRPathDB GO Biological process mature

microRNAs (28):
- hsa-miR-505-5p
- hsa-miR-615-3p
- hsa-let-7c-5p
- hsa-miR-4782-3p
- hsa-miR-744-5p
- hsa-miR-192-5p
- hsa-miR-125a-5p
- hsa-miR-206
- hsa-miR-423-3p
- hsa-miR-34a-5p
- hsa-miR-221-3p
- hsa-miR-92a-3p
- hsa-miR-2277-5p
- hsa-miR-218-5p
- hsa-let-7b-5p
- hsa-miR-25-3p
- hsa-miR-1-3p
- hsa-miR-29b-3p
- hsa-miR-877-3p
- hsa-miR-21-5p
- hsa-miR-215-5p
- hsa-miR-6824-5p
- hsa-miR-100-5p
- hsa-miR-6766-3p
- hsa-miR-222-3p
- hsa-miR-219a-5p
- hsa-miR-181b-5p
- hsa-miR-145-5p
